Organism: Danio rerio
Source: Alliance of Genome Resources curated wild-type expression
Aspect: zebrafish anatomy

Genes expressed here (71):
- ctsf (cathepsin F): (Pharyngula:Prim-15, RNA in situ); (Pharyngula:Prim-25, RNA in situ)
- selenow1 (selenoprotein W, 1): (Pharyngula:Prim-15, RNA in situ); (Pharyngula:Prim-25, RNA in situ)
- gdf6a (growth differentiation factor 6a): (Pharyngula:Prim-5, RNA in situ) PMID:12413901; (Pharyngula:Prim-15, RNA in situ); 1 more
- lrfn2a (leucine rich repeat and fibronectin type III domain containing 2a): (Pharyngula:Prim-25, RNA in situ); (Segmentation:26+ somites, RNA in situ); 3 more
- col6a4a (collagen, type VI, alpha 4a): (Segmentation:26+ somites, RNA in situ); (Pharyngula:Prim-5, RNA in situ); 1 more
- sall4 (spalt-like transcription factor 4): (Pharyngula:Prim-25, RNA in situ); (Pharyngula:Prim-15, RNA in situ)
- pdgfra (platelet-derived growth factor receptor, alpha polypeptide): (Pharyngula:Prim-15, RNA in situ); (Segmentation:26+ somites, RNA in situ); 3 more
- si:dkey-85k7.7 (si:dkey-85k7.7): (Pharyngula:Prim-5, RNA in situ); (Segmentation:26+ somites, RNA in situ); 1 more
- msna (moesin a): (Segmentation:26+ somites, RNA in situ); (Pharyngula:Prim-5, RNA in situ); 1 more
- entpd1 (ectonucleoside triphosphate diphosphohydrolase 1): (Segmentation:26+ somites, RNA in situ); (Segmentation:20-25 somites, RNA in situ); 1 more
- fstl1a (follistatin like 1a): (Pharyngula:Prim-5, RNA in situ) PMID:16890217
- zgc:172136 (zgc:172136): (Segmentation:26+ somites, RNA in situ); (Pharyngula:Prim-25, RNA in situ); 3 more
- spag1a (sperm associated antigen 1a): (Segmentation:20-25 somites, RNA in situ); (Pharyngula:Prim-15, RNA in situ); 3 more
- snai2 (snail family zinc finger 2): (Pharyngula:Prim-25, RNA in situ); (Pharyngula:High-pec, RNA in situ); 2 more
- nol4lb (nucleolar protein 4-like b): (Pharyngula:Prim-15, RNA in situ) PMID:26934290
- nr6a1b (nuclear receptor subfamily 6, group A, member 1b): (Segmentation:26+ somites, RNA in situ); (Pharyngula:Prim-5, RNA in situ) PMID:41733738; 2 more
- crabp2a (cellular retinoic acid binding protein 2, a): (Hatching:Long-pec, RNA in situ); (Hatching:Long-pec, RNA in situ) PMID:15661643; 4 more
- lrrc8da (leucine rich repeat containing 8 VRAC subunit Da): (Segmentation:26+ somites, RNA in situ); (Pharyngula:Prim-5, RNA in situ); 1 more
- sb:cb215 (sb:cb215): (Hatching:Long-pec, RNA in situ); (Pharyngula:High-pec, RNA in situ)
- gpc1b (glypican 1b): (Segmentation:20-25 somites, RNA in situ); (Segmentation:26+ somites, RNA in situ); 1 more
- sb:cb429 (sb:cb429): (Pharyngula:High-pec, RNA in situ); (Hatching:Long-pec, RNA in situ)
- sb:eu956 (sb:eu956): (Pharyngula:Prim-5, RNA in situ); (Segmentation:26+ somites, RNA in situ); 1 more
- rab32a (RAB32a, member RAS oncogene family): (Segmentation:26+ somites, RNA in situ); (Segmentation:20-25 somites, RNA in situ); 1 more
- myct1a (myc target 1a): (Segmentation:20-25 somites, RNA in situ); (Pharyngula:Prim-5, RNA in situ); 1 more
- ipo9 (importin 9): (Segmentation:26+ somites, RNA in situ); (Pharyngula:Prim-5, RNA in situ); 1 more
- kdrl (kinase insert domain receptor like): (Segmentation:20-25 somites, RNA in situ); (Segmentation:26+ somites, RNA in situ); 1 more
- itga5 (integrin subunit alpha 5): (Segmentation:26+ somites, RNA in situ); (Segmentation:20-25 somites, RNA in situ); 1 more
- jam2b (junctional adhesion molecule 2b): (Segmentation:20-25 somites, RNA in situ); (Segmentation:26+ somites, RNA in situ); 1 more
- arhgef2a (Rho/Rac guanine nucleotide exchange factor 2a): (Pharyngula:Prim-15, RNA in situ); (Pharyngula:Prim-25, RNA in situ)
- osr1 (odd-skipped related transcription factor 1): (Segmentation:20-25 somites, RNA in situ); (Pharyngula:Prim-15, RNA in situ); 5 more
- cspg4 (chondroitin sulfate proteoglycan 4): (Pharyngula:Prim-5, RNA in situ) PMID:32240230
- kirrel1a (kirre like nephrin family adhesion molecule 1a): (Segmentation:20-25 somites, RNA in situ); (Pharyngula:Prim-5, RNA in situ); 3 more
- pald1a (phosphatase domain containing paladin 1a): (Pharyngula:High-pec, RNA in situ); (Pharyngula:Prim-15, RNA in situ); 2 more
- cpox (coproporphyrinogen oxidase): (Pharyngula:Prim-15, RNA in situ); (Pharyngula:Prim-25, RNA in situ)
- angpt1 (angiopoietin 1): (Pharyngula:Prim-5, RNA in situ) PMID:20156556
- sema3aa (sema domain, immunoglobulin domain (Ig), short basic domain, secreted, (semaphorin) 3Aa): (Hatching:Long-pec, RNA in situ) PMID:17879313; (Pharyngula:Prim-15, RNA in situ) PMID:17879313
- rhag (Rh associated glycoprotein): (Hatching:Long-pec, RNA in situ); (Segmentation:26+ somites, RNA in situ); 5 more
- fgfr2 (fibroblast growth factor receptor 2): (Pharyngula:Prim-25, RNA in situ); (Pharyngula:Prim-5, RNA in situ); 3 more
- mpp1 (MAGUK p55 scaffold protein 1): (Pharyngula:Prim-5, RNA in situ); (Segmentation:20-25 somites, RNA in situ); 1 more
- fzd7a (frizzled class receptor 7a): (Segmentation:20-25 somites, RNA in situ); (Segmentation:26+ somites, RNA in situ); 1 more
- arl4cb (ARF like GTPase 4Cb): (Pharyngula:Prim-5, RNA in situ); (Segmentation:20-25 somites, RNA in situ); 1 more
- idh1 (isocitrate dehydrogenase (NADP(+)) 1): (Pharyngula:Prim-25, RNA in situ); (Segmentation:26+ somites, RNA in situ); 3 more
- sox19a (SRY-box transcription factor 19a): (Pharyngula:Prim-15, RNA in situ); (Pharyngula:Prim-25, RNA in situ)
- coro1ca (coronin 1Ca): (Pharyngula:Prim-25, RNA in situ); (Pharyngula:Prim-15, RNA in situ)
- prickle1b (prickle homolog 1b): (Pharyngula:Prim-5, RNA in situ); (Pharyngula:Prim-25, RNA in situ); 3 more
- rwdd4 (RWD domain containing 4): (Segmentation:20-25 somites, RNA in situ); (Pharyngula:Prim-5, RNA in situ); 1 more
- eppk1 (epiplakin 1): (Pharyngula:High-pec, RNA in situ); (Hatching:Long-pec, RNA in situ)
- serpinh1b (serpin peptidase inhibitor, clade H (heat shock protein 47), member 1b): (Pharyngula:Prim-25, RNA in situ); (Pharyngula:Prim-15, RNA in situ)
- pabpc1a (poly(A) binding protein, cytoplasmic 1a): (Pharyngula:Prim-25, RNA in situ); (Hatching:Long-pec, RNA in situ)
- tal1 (T-cell acute lymphocytic leukemia 1): (Pharyngula:Prim-5, RNA in situ) PMID:12413901
- exoc6 (exocyst complex component 6): (Segmentation:26+ somites, RNA in situ); (Pharyngula:Prim-15, RNA in situ); 3 more
- serinc5 (serine incorporator 5): (Pharyngula:Prim-25, RNA in situ); (Pharyngula:Prim-15, RNA in situ)
- nr6a1a (nuclear receptor subfamily 6, group A, member 1a): (Pharyngula:Prim-5, RNA in situ) PMID:41733738
- im:7163280: (Pharyngula:High-pec, RNA in situ); (Hatching:Long-pec, RNA in situ); 5 more
- hoxc11a (homeobox C11a): (Pharyngula:Prim-25, RNA in situ); (Segmentation:26+ somites, RNA in situ); 5 more
- ephb4a (eph receptor B4a): (Pharyngula:Prim-15, RNA in situ); (Pharyngula:Prim-25, RNA in situ)
- itm2bb (integral membrane protein 2Bb): (Pharyngula:Prim-25, RNA in situ); (Pharyngula:Prim-15, RNA in situ)
- ptpn2b (protein tyrosine phosphatase non-receptor type 2b): (Pharyngula:Prim-5, RNA in situ); (Segmentation:26+ somites, RNA in situ); 3 more
- sema3fb (sema domain, immunoglobulin domain (Ig), short basic domain, secreted, (semaphorin) 3Fb): (Pharyngula:Prim-25, RNA in situ) PMID:17879313; (Hatching:Pec-fin, RNA in situ) PMID:17879313
- hand2 (heart and neural crest derivatives expressed 2): (Pharyngula:Prim-5, RNA in situ); (Segmentation:20-25 somites, RNA in situ); 1 more
- pcdh10a (protocadherin 10a): (Segmentation:20-25 somites, RNA in situ); (Pharyngula:Prim-5, RNA in situ); 1 more
- si:ch211-197h24.9 (si:ch211-197h24.9): (Pharyngula:Prim-5, RNA in situ); (Segmentation:20-25 somites, RNA in situ); 1 more
- s1pr2 (sphingosine-1-phosphate receptor 2): (Segmentation:20-25 somites, RNA in situ); (Pharyngula:Prim-15, RNA in situ); 5 more
- slco2b1 (solute carrier organic anion transporter family, member 2B1): (Pharyngula:Prim-25, RNA in situ); (Pharyngula:Prim-15, RNA in situ); 2 more
- hoxc6a (homeobox C6a): (Pharyngula:Prim-25, RNA in situ); (Pharyngula:High-pec, RNA in situ); 5 more
- nfe2 (nuclear factor, erythroid 2): (Pharyngula:Prim-5, RNA in situ); (Segmentation:20-25 somites, RNA in situ); 1 more
- sb:cb1091 (sb:cb1091): (Segmentation:26+ somites, RNA in situ); (Pharyngula:Prim-5, RNA in situ); 1 more
- rnaseh2b (ribonuclease H2, subunit B): (Pharyngula:Prim-5, RNA in situ); (Segmentation:26+ somites, RNA in situ); 1 more
- far1 (fatty acyl-CoA reductase 1): (Segmentation:26+ somites, RNA in situ); (Segmentation:20-25 somites, RNA in situ); 1 more
- mfn2 (mitofusin 2): (Pharyngula:Prim-5, RNA in situ) PMID:20951042
- nrp2b (neuropilin 2b): (Pharyngula:Prim-15, RNA in situ); (Pharyngula:Prim-25, RNA in situ)

Structure: ventral mesenchyme
Identifier: ZFA:0000164
Parent terms: is a mesenchyme
